glycine binding (GO:0016594)
Sus scrofa, miEAA, GO Annotations indirect mature

microRNAs (3):
- ssc-miR-296-3p
- ssc-miR-181d-5p
- ssc-miR-150
